Organism: Homo sapiens
Source: miEAA, NPInter mature

microRNAs (1):
- hsa-miR-744-3p

microRNA set: CXCL16
